Organism: Homo sapiens
Source: miEAA, NPInter mature

microRNAs (21):
- hsa-miR-3179
- hsa-miR-939-5p
- hsa-miR-1272
- hsa-miR-100-3p
- hsa-miR-4323
- hsa-miR-93-3p
- hsa-miR-3155a
- hsa-miR-1305
- hsa-miR-15a-3p
- hsa-miR-499a-3p
- hsa-miR-484
- hsa-miR-208b-3p
- hsa-miR-3173-3p
- hsa-miR-208a-3p
- hsa-miR-1292-5p
- hsa-miR-184
- hsa-miR-296-3p
- hsa-miR-3175
- hsa-miR-4281
- hsa-miR-1972
- hsa-miR-635

microRNA set: EPHB4
